ZNF322 (zinc finger protein 322)
Homo sapiens, ChEA3 tissue library, skin

Content: genes co-expressed with the factor in samples of this tissue

Co-expressed genes (300):
MATR3, NUP133, ZNF678, ZNF24, ZBTB10, AP1S2, HLTF, CEBPZ, PPP4R2, TRAPPC8, ETV1, ARHGAP42, CCNG1, MIB1, MSH2, CAND1, ACVR2B, ZNF92, DCP2, SMARCA5, UBA2, LRPPRC, XRCC5, NUCKS1, NUDT21,
TNPO1, PTAR1, EIF4B, RP11-554D14.2, AGTPBP1, SPRED1, USP9X, CHML, SLC25A13, AZIN1, GPBP1, CRISPLD1, RPRD1A, RO60, INTS8, GPM6B, HSDL1, GULP1, HSPA4, MSH6, LIN28B, NLGN1, PNMA8A, GLO1, XPO4,
NUP205, TET1, SP4, SLAIN1, AIF1L, OSBPL9, RAP2A, ZNF525, KLHL23, HPCAL4, TMEM178B, ANKRD34B, ANKRD18CP, MDN1, SF3B1, TPP2, DHX40, ZNF644, MRPS30, DMXL1, DIS3, IGF2BP1, RPL7, RIMS4, ZIC5,
HS2ST1, KCNG3, PPP1CC, CRYGD, GNA13, RP5-1155K23.4, PPP1R9A, WNK3, HACD3, GCNT2, CADPS2, CASD1, H1-3, CECR2, CDH19, TOMM70, NLN, NUDT10, AC124312.1, PTPRG, RPS3A, CHD1L, KLHL15, VMA21, EIF3E,
ARHGAP19, STK26, RPL4, RLIM, EDNRB, PIK3C2A, NR6A1, RNF138, TOP2B, MAGED2, RPL39, MYEF2, CTD-2561J22.2, TFAM, SMAD5, TRIM71, JADE1, ICE1, SET, ENHO, WDFY1, FGD4, XRN2, WRN, DIPK1B,
DESI2, RRAGD, PANK3, CBX3, PIKFYVE, RFC1, MSANTD3-TMEFF1, STRBP, CRIP3, RBBP4, H1-5, RIF1, RNF2, USP44, H1-6, LIN28A, NUFIP2, IGF2BP3, H4C6, RBM12, PHF6, MTF2, AASDHPPT, N4BP2, FNDC3A,
BNIP3P22, RPS7, TMEM167A, KLHL4, G3BP1, LTN1, PRPF40A, TRIM2, RP11-520B13.8, BNIP3P9, EXOC5, STARD7, AC079809.2, BEND4, H3C1, PRKD3, DHX9, LDHB, ST13, SLC6A15, FBXW11, LAPTM4B, LRRC40, CCDC117, IPO5,
FZD3, U2SURP, H2BC5, AMD1, XPO1, SLC35A5, ZNF121, SALL4, JAKMIP2, EEIG2, EPHA7, SINHCAF, ARL5B, TIA1, SNX10, RBM27, TUBB2B, BTBD1, GYG2, PARP1, CCDC50, OPA1, ELP2, BCHE, HYCC1,
ZNF551, SNRPN, PTPRJ, GPR160, GDI2, MEGF10, RPRM, UTP18, H2BC4, CFAP97, H1-2, KLHL7, RPS6, L1TD1, MED12L, SLC2A13, TMEM135, FAM199X, KLKB1, FAM169A, GXYLT1P3, ZNF805, ZNF704, ZNF845, RPL31,
PYURF, STRADB, QTRT1P1, APPL1, RRM2B, H2AC12, GPR37, IPO7, RP11-172C16.4, PDE9A, GABPA, CDC42, CPSF6, CLTC, HIC2, JMJD1C, TM9SF2, FUBP1, PHF21B, IGSF11, CTNNB1, ARHGAP5, CDC25A, STK32A, LRP6,
CBX2, VCPIP1, RPS4X, H2AC7, BTBD3, TAF4B, GRID2, H2BC6, ZDHHC20, NUP155, ANO5, ZNF106, IVNS1ABP, DHX15, ZNF146, AKT3, POLR3G, GALNT13, PODXL2, FREM2, H2BC10, H2BC9, HDAC2, CAMKV, AASS,
TGS1, ADD2, SLC35F1, ZNF484, PIK3R4, WSCD1, AGPS, PSIP1, TEX15, LARP7, H4C11, RPL31P58, BLM, UBE2E1, HPS5, ANAPC1, CDC7, PARG, SP3, KBTBD8, APOE, PHF3, ADGRA3, ZDHHC17, DIAPH2
